positive regulation of membrane protein ectodomain proteolysis
Bos taurus, Gene Ontology annotations

Any process that activates or increases the frequency, rate or extent of membrane protein ectodomain peptidolysis.

Identifier: GO:0051044
Synonyms: up regulation of membrane protein ectodomain proteolysis; up-regulation of membrane protein ectodomain proteolysis; upregulation of membrane protein ectodomain proteolysis
Parent terms: is a positive regulation of protein catabolic process; is a positive regulation of proteolysis; is a regulation of membrane protein ectodomain proteolysis
Regulates: positively regulates membrane protein ectodomain proteolysis
Aspect: biological process
Evidence codes: IEA electronic annotation

Genes annotated directly: involved in, IEA (6):
- ADRA2A (adrenoceptor alpha 2A)
- APOE (apolipoprotein E)
- IFNG (interferon gamma)
- IL1B (interleukin 1 beta)
- NRDC (nardilysin convertase)
- PACSIN3 (protein kinase C and casein kinase substrate in neurons 3)
